acetazolamide-responsive myotonia
Homo sapiens, GenCC gene-disease validity submissions

Identifier: MONDO:0020483

Genes (1):
- SCN4A (sodium voltage-gated channel alpha subunit 4): supportive (autosomal dominant, Orphanet) PMID:8058156
